KMH-2
Homo sapiens, Harmonizome dataset COSMIC Cell Line Gene Mutation Profiles

Human Hodgkin lymphoma cell line, established from the pleural effusion of a 37-year-old man with Hodgkin lymphoma (mixed cellularity progressing to lymphocyte depletion; stage IV at relapse) in 1974. (BRENDA Tissue and Enzyme Source Ontology, BTO_0004972)

Set type: cell line
Association: gene-cell line associations by mutation of gene in cell line
Measurement: gene mutation by data aggregation

Genes (1230):
ABCA1, ABCA12, ABCA13, ABCA2, ABCA9, ABCC2, ABCC8, ABCC9, ABCD2, ABCG5, ABHD13, ABHD15, ABI3BP, ABRAXAS1, ACACA, ACAN, ACE, ACIN1, ACOD1, ACP3, ACSL6, ACSM2A, ACSS3, ACTL6A, ADAM21,
ADAMTS13, ADAMTS14, ADAMTS15, ADAMTS5, ADAMTS9, ADAMTSL1, ADCY9, ADD1, ADGB, ADGRA3, ADGRB3, ADGRG4, ADGRG6, ADGRV1, ADRB1, ADSS2, AFDN, AFF3, AFM, AGAP1, AGBL1, AGRP, AHNAK, AKAP12, AKAP13,
AKAP8L, AKNA, AKR7A2, ALAS1, ALDH3A1, ALDH6A1, ALDOA, ALKAL1, ALLC, ALPI, ALPK3, ALPL, ALS2, AMBRA1, ANAPC1, ANAPC4, ANGPTL3, ANK1, ANK2, ANKFN1, ANKHD1, ANKHD1-EIF4EBP3, ANKMY1, ANKRD12, ANKRD30A,
ANKRD30B, ANKS1B, ANKS3, ANKUB1, ANO1, ANO4, AOX1, AP4E1, APAF1, APBA2, AQR, AREL1, ARFGAP2, ARFGEF2, ARFGEF3, ARHGAP12, ARHGAP26, ARHGAP30, ARHGAP31, ARHGAP32, ARHGEF19, ARHGEF26, ARHGEF7, ARID1B, ARID4A,
ARL14, ARVCF, AS3MT, ASAP1, ASH1L, ASIC2, ASIC4, ASPH, ASTN1, ASTN2, ATG2A, ATM, ATOH1, ATP10A, ATP10B, ATP1A1, ATP1A2, ATP2B2, ATP9A, ATRN, ATRX, AUNIP, AURKA, AXL, BACE1,
BACH1, BAHCC1, BAMBI, BEND2, BGN, BICD2, BIRC6, BLOC1S5, BMS1, BOD1L1, BRAT1, BRD3, BSND, BSX, BTF3, BTG4, C1QBP, C9, CABIN1, CABYR, CACNA1B, CACNA1C, CACNA1D, CACNA1E, CACNB4,
CADPS2, CALCOCO1, CAMSAP1, CAPN12, CAPRIN2, CARMIL3, CASP8AP2, CASZ1, CATSPER2, CCDC102A, CCDC144A, CCDC144BP, CCDC149, CCDC154, CCDC3, CCDC40, CCDC63, CCDC80, CCM2, CCNB2, CCSER2, CD164L2, CD1A, CD200R1, CD2BP2,
CDC7, CDCA4, CDH1, CDH10, CDH13, CDK7, CDK8, CEL, CELF2, CEP290, CEP63, CES2, CFAP251, CFAP97, CGNL1, CHAF1A, CHIA, CHL1, CHM, CHRM3, CHSY3, CHUK, CILP, CIZ1, CKAP2,
CKB, CLCA1, CLCC1, CLDN24, CLEC1B, CLEC3A, CLIP1, CLIP3, CLN5, CLRN1, CLTC, CMPK2, CMTR1, CMYA5, CNGA4, CNTLN, CNTN3, CNTNAP2, CNTNAP4, COG5, COL23A1, COL3A1, COL4A3, COL4A5, COL4A6,
COL6A1, COL6A6, COMMD2, COMMD4, COX10, COX8C, CPAP, CPB1, CPLX1, CR1, CR1L, CRABP2, CRB2, CREB3L3, CRIM1, CRTC3, CRY1, CSF1, CSMD1, CTBP2, CTNS, CTU2, CYB5D2, CYP11B2, CYP26A1,
CYP27A1, CYP2A7, CYP3A5, CYP4A22, CYP4F22, DAB1, DACT1, DBX2, DCAF5, DCAF8, DCC, DCHS1, DCHS2, DCLK3, DCLRE1C, DCP2, DCT, DCTN5, DCTN6, DDX1, DDX18, DDX21, DDX4, DDX46, DDX56,
DENND1A, DENND4C, DEPDC7, DGCR8, DGKD, DGUOK, DHX34, DIP2A, DLC1, DLEC1, DMTF1, DNA2, DNAH1, DNAH11, DNAH12, DNAH17, DNAH5, DNAJC14, DNAJC6, DNALI1, DNM1L, DNM3, DNTTIP1, DOCK3, DPH2,
DPH6, DPRX, DPYSL3, DSP, DST, DTX2, DUSP12, DYTN, DZIP3, E2F8, EBAG9, EBPL, ECE2, ECH1, ECPAS, EDDM3A, EEF1A1, EFCAB5, EGFLAM, EHMT2, EIF2D, EIF2S1, EIF3D, EIF4A3, EIF4B,
EIF4G1, EIF5B, ELAVL2, ELOVL3, EMC1, EML1, EML3, ENAM, ENDOU, ENO4, ENPP2, ENTHD1, EP300, EPB41L2, EPB41L3, EPHA3, EPHA7, EPHB6, EPPK1, ERBB4, ERG, ESYT2, ETNPPL, ETV3, EVC,
EVPL, EXD3, EYA3, F10, F9, FAM111B, FAM117B, FAM124B, FAM131A, FAM193A, FAM47A, FAM78B, FAM91A1, FANCG, FANCM, FARS2, FARSB, FASTKD3, FAT2, FAT3, FBRS, FBXO36, FBXO41, FBXO6, FCGR3A,
FCGR3B, FCRL2, FCRL4, FEM1B, FGD4, FHIP1B, FIGN, FLG, FLII, FLJ45831, FLNA, FLT4, FNDC3A, FNDC7, FOCAD, FOLH1, FOXM1, FOXO3, FREM1, FRG1BP, FRMD4A, FRMPD4, FRRS1, FURIN, GABBR2,
GABRA3, GAK, GALNT11, GALNT13, GALNT14, GALNTL5, GAREM1, GARIN6, GARNL3, GAS2L2, GBP1, GBP5, GCKR, GCOM1, GDF6, GEM, GEN1, GFOD2, GIMAP5, GLS2, GLUD2, GLYATL1, GLYCTK, GMEB2, GNAS,
GNB1L, GNB3, GNB4, GNLY, GOLGA3, GOLGA8A, GOSR2, GOT2, GPR142, GPR158, GPR17, GPR179, GPR37, GPR65, GPRASP1, GPT2, GRB10, GRIA4, GRIK3, GRIN2D, GSDMB, GSPT2, GTPBP10, GTPBP2, GTSE1,
GUCY1A1, H2AC25, HCFC1, HDAC4, HDAC6, HEATR5A, HECW2, HEG1, HELQ, HERC1, HFM1, HIF1A, HIP1, HIPK1, HIRIP3, HIVEP3, HMCN1, HMGCS2, HMGXB4, HMOX2, HNRNPCL1, HOXA13, HOXD10, HPGDS, HPR,
HR, HRNR, HS3ST1, HSPA4, HSPA5, HSPG2, HYDIN, ICOS, IFI35, IFIT1B, IFNGR1, IFT122, IFT140, IGF2R, IGSF21, IKZF4, IL10RA, IL12RB2, IL18RAP, IL21R, IL33R, IL4, IL5RA, IMPG1, ING2,
INTS5, INTS7, INTS8, IPO5, IPO9, IQUB, IRAK2, ITGA11, ITGA4, ITGAL, ITGB4, ITIH2, ITIH5, ITLN1, ITPR1, ITPR2, ITPRIPL1, JAK3, JARID2, JMJD1C, KANK4, KAT14, KAT5, KAT6A, KATNAL1,
KCNA4, KCND2, KCNH1, KCNH6, KCNJ16, KCNK15, KCNK18, KCNN3, KCTD3, KDM2A, KHDRBS3, KIAA0232, KIAA1217, KIAA1549, KIAA1614, KIF11, KIF1A, KIF20B, KIF3C, KIF6, KIF9, KIT, KLHL20, KLK13, KLKB1,
KMT2C, KMT2D, KNL1, KNTC1, KPNA1, KRABD2, KRT18, KRT6A, KRT76, KRT77, KRT83, KRTAP1-1, KRTAP16-1, KRTAP26-1, KRTAP4-2, KRTAP4-9, KRTAP5-10, KRTAP5-2, L2HGDH, L3MBTL1, LAD1, LAMA1, LAMC3, LARGE1, LATS2,
LBP, LDHAL6A, LETM2, LGR6, LHX4, LHX8, LIG1, LIG3, LIG4, LILRA2, LILRB2, LIMCH1, LIN9, LLGL2, LONP2, LRBA, LRCH3, LRIG1, LRIT3, LRP1, LRP1B, LRRC37A2, LRRC47, LRRC75A, LRRFIP1,
LRRFIP2, LRTM1, LTB4R, LY75, LYPD3, MAEL, MAGEA1, MAGEE1, MAML3, MAN2B2, MAOB, MAP2, MAP3K11, MAP3K4, MAP3K6, MARF1, MAU2, MCFD2, MCHR1, MCM4, MDC1, MDGA1, MED12L, MED17, MED23,
MED24, MEGF11, MERTK, MFSD2B, MGA, MGAM, MGAT4B, MIA3, MICAL2, MICAL3, MIIP, MIPEP, MIR497HG, MITF, MKLN1, MKS1, MLPH, MMP27, MNS1, MPP4, MPRIP, MRC2, MRGPRX4, MRPS15, MS4A6A,
MSANTD2, MSH2, MST1, MSTO1, MTARC2, MTERF3, MTERF4, MTMR12, MTMR4, MTMR8, MTOR, MTUS2, MUC16, MUC19, MUC4, MUC5AC, MUC5B, MUC6, MUSK, MYBBP1A, MYBL2, MYBPC2, MYBPHL, MYCBP2, MYH6,
MYH7, MYL12B, MYO18B, MYO3A, MYT1, N4BP2, NAA35, NACA, NALCN, NARS2, NBAS, NBEAL1, NCKAP5, NCOA7, NCSTN, NDST2, NEB, NECAB2, NECTIN1, NEDD9, NEGR1, NEURL1, NEUROD4, NFATC2, NFATC2IP,
NFIA, NFKBIE, NLRC3, NLRP11, NLRP2, NLRP5, NME9, NOC4L, NOL4, NPAS3, NPAS4, NPC1L1, NPFFR2, NPHP4, NPR1, NPTX2, NR1H4, NRAS, NRBF2, NRBP1, NRM, NRXN3, NSD2, NT5C1A, NTNG1,
NUBP2, NUP93, NWD2, NXPE2, ODAM, OLFM4, OPN1MW, OPN5, OR10A7, OR10G9, OR10S1, OR10X1, OR10Z1, OR14A2, OR1D2, OR1J2, OR1L3, OR1L8, OR2AG1, OR2AG2, OR2L3, OR2T11, OR2T29, OR2T35, OR2T5,
OR4C15, OR4D1, OR4D5, OR4K5, OR51G1, OR51I2, OR5AS1, OR5L1, OR6C75, OR6X1, OR7A10, OR7E5P, OR8K5, OR9Q2, OSCP1, OVGP1, OXA1L, P2RY14, P2RY6, PAAF1, PABPC1, PAGE1, PAICS, PALM, PANK1,
PAPPA, PARP10, PARP8, PASD1, PAX4, PCDH20, PCDHA11, PCDHA3, PCDHA7, PCDHB1, PCDHB10, PCDHB18P, PCDHB7, PCDHB8, PCDHGA1, PCDHGA7, PCDHGA8, PCDHGA9, PCED1A, PCLO, PCMT1, PCNX1, PCOLCE2, PDHA1, PDHA2,
PDRG1, PDS5B, PDXDC2P-NPIPB14P, PDZK1IP1, PDZRN4, PEDS1, PEDS1-UBE2V1, PGA4, PGA5, PGBD2, PGK2, PHC3, PHEX, PHF14, PHKA1, PHRF1, PIAS1, PIGV, PIK3C2B, PIK3C2G, PIK3CG, PIP5K1C, PIR, PITRM1, PKDREJ,
PKHD1, PKHD1L1, PLCB2, PLCB3, PLCZ1, PLD4, PLEK, PLEKHG5, PLEKHH1, POF1B, POGLUT3, POLR2B, POLR3A, POM121L12, POTEJ, POU3F1, PPFIA1, PPFIA2, PPIG, PPP1R3A, PRAMEF15, PRB1, PRKD2, PROP1, PRPF3,
PRPF39, PRPF40B, PRPF8, PRPS1, PRR12, PRRC2A, PRRC2C, PRUNE2, PSAPL1, PSMA8, PSMB9, PSMC3, PSMD6, PSRC1, PTCD3, PTCHD1, PTGDS, PTGIS, PTH2R, PTK7, PTPN13, PTPN14, PTPN7, PTPRG, PTPRT,
PTPRZ1, PXDNL, PYHIN1, QTRT1, RABGAP1L, RAD51AP2, RAD51D, RAG2, RAI1, RANBP2, RANBP3L, RAP1GDS1, RAPGEF5, RASGRF1, RASSF5, RBM10, RBM42, RECQL5, REEP1, REM1, RFX8, RGL3, RGPD8, RGR, RGS19,
RGS3, RICTOR, RIN2, RIOK1, RIPOR2, RLF, RNASEL, RNF113B, RNF157, RNF213, RNF43, RNPEPL1, ROBO4, RP1, RPH3AL, RPL29P12, RPLP1, RPN1, RPP38, RPS23, RPS28, RPS5, RPTN, RRBP1, RSL1D1,
RTEL1, RTP4, RUFY2, RYR2, S100A7, S1PR3, S1PR5, SALL1, SAMD9, SAMD9L, SAMM50, SBNO1, SCAPER, SCML2, SCN11A, SCNN1A, SDR16C5, SEMA3E, SEMA4F, SEMA6D, SEPTIN12, SEPTIN2, SERPINB10, SETD3, SETX,
SEZ6L2, SFMBT2, SGK2, SGPP1, SH2B3, SHANK3, SHPRH, SHROOM3, SHTN1, SI, SIGLEC7, SIN3B, SIPA1L1, SIRT1, SIRT2, SLAMF1, SLC12A6, SLC12A7, SLC13A5, SLC14A2, SLC18A1, SLC19A3, SLC1A1, SLC22A11, SLC23A3,
SLC25A1, SLC25A13, SLC26A9, SLC2A3, SLC2A4, SLC35D2, SLC36A1, SLC38A8, SLC39A5, SLC43A1, SLC45A1, SLC47A1, SLC4A10, SLC60A2, SLC68A1, SLC8A2, SLCO4C1, SLIT3, SLX4, SMC3, SMPD4, SNAPC3, SORCS1, SORCS3, SORL1,
SPACA3, SPAG17, SPARCL1, SPATA13, SPATA16, SPATA31F1, SPATS2L, SPECC1, SPEG, SPPL2C, SPSB4, SPTAN1, SPTB, SPTBN2, SREBF2, ST6GALNAC3, STAB1, STAB2, STK3, STS, SUGP1, SULT2B1, SUPT6H, SV2B, SV2C,
SVIL, SYNE1, SYNE2, SYT11, SYT15, SYT17, SYTL3, TANC1, TAS1R2, TAS2R38, TAX1BP1, TBC1D14, TBC1D2B, TBC1D3C, TBC1D3H, TBCD, TBX18, TC2N, TCF21, TCIRG1, TCP10L3, TDRD6, TEC, TECTA, TENM4,
TENT4B, TENT5C, TERT, TET3, TEX11, TGM6, THBS3, THBS4, THSD7A, THUMPD2, TIAM1, TIAM2, TINAGL1, TJP3, TLK1, TLL2, TLN2, TLR5, TLR8, TM9SF3, TMEM108, TMEM131, TMEM132B, TMEM140, TMEM175,
TMEM40, TMEM8B, TMPRSS11B, TMPRSS9, TNC, TNFRSF21, TNFSF13B, TNFSF14, TNP1, TNR, TNS1, TNXB, TOGARAM2, TOMM70, TOR1A, TP63, TPO, TPTE, TRAFD1, TRDN, TRERF1, TRH, TRIM10, TRIM35, TRIM42,
TRIM50, TRIM51, TRIM58, TRMT112, TRNT1, TRPC7, TRPV1, TSPAN8, TSSK2, TTF1, TTF2, TTLL3, TTLL9, TTN, TUBA1C, TUBGCP3, TULP4, UBAC1, UBE2V2, UBP1, UBQLN4, UBQLNL, UBR4, UBR5, UGT2B11,
ULBP1, UNC45A, UNC5CL, UNC79, UNC80, UNG, UPB1, UROC1, USH2A, USHBP1, USP13, USP15, USP21, USP44, USP6, UTRN, VPS13A, VPS13B, VPS13D, VPS8, VSTM4, VWA3A, VWA5A, WAS, WASHC4,
WBP2NL, WDFY4, WDR27, WDR41, WDR43, WDR54, WDR59, WDR87, WEE2, WFDC5, WHAMM, WNK3, WNT3A, WSB2, WT1, XIRP1, XIRP2, XKR6, YIPF7, YLPM1, ZACN, ZBP1, ZBTB41, ZBTB44, ZC3H3,
ZC3HC1, ZCCHC4, ZDHHC11B, ZEB2, ZFAND4, ZFP28, ZFP42, ZFYVE16, ZIM3, ZMYM1, ZMYND15, ZNF142, ZNF155, ZNF197, ZNF208, ZNF213, ZNF222, ZNF248, ZNF251, ZNF254, ZNF335, ZNF337, ZNF354B, ZNF430, ZNF462,
ZNF470, ZNF483, ZNF512B, ZNF536, ZNF544, ZNF563, ZNF584, ZNF629, ZNF638, ZNF682, ZNF683, ZNF688, ZNF729, ZNF788P, ZNF793, ZNF827, ZNF831, ZNF84, ZNF846, ZNF862, ZNF91, ZNHIT6, ZNRF4, ZRSR2, ZRSR2P1,
ZSCAN16, ZSCAN5B, ZSWIM1, ZSWIM2, ZZZ3
